# regulation of protein localization to plasma membrane (GO:1903076)

Organism: Danio rerio
Source: FishEnrichr library GO Biological Process GeneRIF Predicted zscore
Set type: genes predicted for the term from their co-expression with genes already linked to it

Genes (73):
ackr3b ajuba akt2 amotl2a aqp3a boc calb2b cavin1b cd2ap cdkn1ca cfl1l cldnb col12a1a col18a1a col1a1b col2a1b col4a5 col4a6 crabp2a creb3l2 csnk1da dlx3b dlx5a dusp6 elovl4b
foxo4 gatd3l gbx2 hs3st3l inhbb inppl1a irx4a ism1 jam3b jupa klf6a lum mdka meis1b mmp14a mmp14b mybpc2b mylpfa myo18aa naca ndrg1b opn1lw1 opn1lw2 pak2a pard6gb
pax6a pax6b pax9 pde6c prnpa rbp3 rho rpl36 six3b slc6a9 slit3 smad1 sparc tbx2b tfap2a tfap2c tp53bp2a tp63 twist3 vdac2 vsx1 wls yap1
